decreased small intestinal microvillus size
Mus musculus, Mouse Genome Informatics, Mammalian Phenotype annotations of single-gene genotypes

reduced size of the additional extensions of the villi of the small intestine which protrude from the apical surface of the epithelial cells lining the villi; the microvilli increase the absorptive surface area of the small intestine by approximately 600-fold

Identifier: MP:0008141
Synonyms: reduced small intestinal microvillus size
Parent terms: is a abnormal small intestinal microvillus morphology

Genes whose perturbation gives this phenotype (5):
- Ehbp1l1 (EH domain binding protein 1-like 1): Ehbp1l1<em1Aha>/Ehbp1l1<em1Aha> PMID:26833786
- Rab8a (RAB8A, member RAS oncogene family): Rab8a<tm1.2Aha>/Rab8a<tm1.2Aha> PMID:17597763; Rab8a<tm1Aha>/Rab8a<tm1Aha> PMID:17597763
- Crb3 (crumbs family member 3): Crb3<tm1.2Bmar>/Crb3<tm1.2Bmar> PMID:24164893
- Pls1 (plastin 1 (I-isoform)): Pls1<tm1Fri>/Pls1<tm1Fri> PMID:19321664
- Ush1c (USH1 protein network component harmonin): Ush1c<tm1Xzl>/Ush1c<tm1Xzl> PMID:24725409
